Organism: Mus musculus
Source: Rat Genome Database disease ontology annotations (part 1 of 4)
Evidence codes: EXP inferred from experiment; IAGP association of genotype and phenotype; IDA direct assay; IEP expression pattern; IGI genetic interaction; IMP mutant phenotype; ISO sequence orthology

Genes annotated directly (1223):
- A2m: ISO from CTD PMID:15509519; ISO PMID:15509519
- A530016L24Rik: ISO from CTD PMID:28284560
- Aadat: ISO from ClinVar; ISO from CTD PMID:28284560
- Aars2: ISO from ClinVar PMID:28492532
- Abca1: ISO from ClinVar PMID:15935359; ISO PMID:16941710 | severity, ISO PMID:30580964
- Abca4: ISO from ClinVar PMID:10090887
- Abca7: ISO from ClinVar PMID:25741868
- Abcb1a: ISO from ClinVar; ISO from CTD PMID:17510421; ISO PMID:25625052 | susceptibility, ISO PMID:23488625; ISO PMID:24175826
- Abcb4 (ATP-binding cassette, sub-family B member 4): IAGP from MouseDO; ISO from CTD PMID:22022477
- Abcc3: ISO from ClinVar; ISO PMID:25842354
- Abcc6: ISO from ClinVar PMID:25741868
- Abce1: ISO PMID:21932399
- Abl1: IMP PMID:32171747
- Acaca: ISO from CTD PMID:21147110
- Acacb: ISO from ClinVar PMID:28492532
- Acad8: ISO from ClinVar PMID:28492532
- Ace: ISO from CTD PMID:16328049 | susceptibility, ISO PMID:25208933
- Acer3: ISO from ClinVar | disease progression, ISO PMID:30097213
- Ackr5: ISO from CTD PMID:28284560
- Acly: ISO from ClinVar; ISO from CTD PMID:21147110
- Aco1: ISO from ClinVar PMID:25741868
- Aco2: ISO from ClinVar; ISO from CTD PMID:21472284
- Acot9 (acyl-CoA thioesterase 9): ISO from ClinVar PMID:25741868
- Acox1: ISO from ClinVar; ISO from CTD PMID:12771043
- Acsf3: ISO from ClinVar PMID:25741868
- Acsl4: ISO from ClinVar; ISO from CTD PMID:19363144
- Actb: ISO from CTD PMID:19363144
- Actn4: ISO from ClinVar PMID:25741868
- Acvrl1: ISO from ClinVar PMID:25741868
- Adamts1 (ADAM metallopeptidase with thrombospondin type 1 motif 1): ISO from CTD PMID:19514085
- Adamts10: ISO from ClinVar PMID:25741868
- Adamts13: ISO from CTD PMID:28284560
- Adamts9: ISO from ClinVar PMID:25741868
- Add1: ISO from ClinVar; ISO from CTD PMID:19363144
- Adgrg7: ISO from ClinVar; ISO from CTD PMID:28284560
- Adh4: ISO from CTD PMID:28284560
- Adipoq: susceptibility, ISO PMID:23740135
- Adra1a: ISO from CTD PMID:28284560
- Adra2b: ISO from CTD PMID:28284560
- Afp: ISO from ClinVar; ISO from CTD PMID:15276417; ISO PMID:22392353 | disease progression, ISO PMID:25968302; ISO PMID:28611981 | severity, ISO PMID:22147961 | treatment, ISO PMID:25999787
- Agap3: ISO from ClinVar PMID:25741868
- Agpat2: ISO from ClinVar PMID:28492532
- Aicda: IGI PMID:18997814
- Ak3 (adenylate kinase 3): ISO PMID:17203974
- Akr1a1: ISO from ClinVar; ISO from CTD PMID:32805337
- Akr1b1: ISO PMID:19422879; ISO PMID:21683810
- Akr1b10: ISO from ClinVar; ISO from CTD PMID:21472284
- Akr1c21: ISO from CTD PMID:21472284
- Akt1: ISO from CTD PMID:32045588 | exacerbates, ISO PMID:37460115 | treatment, ISO PMID:25999787; ISO PMID:31801250
- Akt2: IEP PMID:28100771; ISO PMID:19309364
- Alb: ISO from ClinVar; ISO PMID:22392353; ISO PMID:23892757 | susceptibility, ISO PMID:29040987
- Aldh18a1: ISO from ClinVar PMID:28492532
- Aldh2: ISO from ClinVar | severity, ISO PMID:28027570 | susceptibility, ISO PMID:12940444; ISO PMID:18439068; ISO PMID:1916152; 4 more
- Aldh7a1: ISO from ClinVar | severity, ISO PMID:30901224
- Aldoc: ISO PMID:3830170
- Alms1: ISO from ClinVar PMID:28492532
- Alpk3: ISO from ClinVar PMID:24033266
- Alx4: ISO PMID:28081728; ISO PMID:31132711 | ameliorates, ISO PMID:31132711
- Angptl6: ISO from CTD PMID:28284560
- Ank3: IEP PMID:26652480; ISO from ClinVar
- Anks3: ISO from ClinVar PMID:25741868
- Anln: ISO from CTD PMID:28284560
- Antxr1: treatment, IDA PMID:20650339
- Anxa10: disease progression, ISO PMID:35693827
- Anxa11: ISO from ClinVar PMID:25741868
- Anxa2: ISO from ClinVar; ISO PMID:33675609
- Anxa4: ISO from CTD PMID:21472284
- Anxa6: disease progression, ISO PMID:30901224
- Ap2s1: ISO from ClinVar PMID:24033266
- Ap3b1: ISO from ClinVar PMID:25741868
- Ap5z1: ISO from ClinVar PMID:25741868
- Apc: IAGP from MouseDO; ISO from CTD; ISO from OMIM; 3 more
- Apcs: ISO from CTD PMID:19363144
- Apex1: ISO from CTD PMID:25109342 | treatment, ISO PMID:33841550
- Apln: ISO from CTD PMID:28284560
- Apoa1: ISO from CTD PMID:21472284 | disease progression, ISO PMID:23935864; ISO PMID:31211449
- Apoa2: ISO PMID:31211449
- Apoa4: disease progression, ISO PMID:31211449
- Apoc1 (apolipoprotein C-I): disease progression, ISO PMID:31211449
- Apoc2: ISO PMID:31211449
- Apoc3: disease progression, ISO PMID:31211449 | susceptibility, ISO PMID:27547913
- Apoc4 (apolipoprotein C-IV): disease progression, ISO PMID:31211449
- Apoe: IEP PMID:21644509; ISO from ClinVar
- Apof: ISO from CTD PMID:28284560
- Aprt: ISO from ClinVar PMID:25741868; ISO PMID:6327016
- Aptx: ISO from ClinVar PMID:28492532
- Ar: ISO from CTD PMID:18639551
- Arfgef2: ISO from ClinVar PMID:25741868
- Arg1: ISO PMID:17210712; ISO from ClinVar PMID:28492532 | disease progression, ISO PMID:30901224
- Arhgap11a: ISO from CTD PMID:28284560
- Arhgap44: exacerbates, ISO PMID:31136984
- Arhgef39: ISO from CTD PMID:28284560
- Arid1a: ISO from ClinVar; ISO from CTD PMID:22561517; ISO PMID:25975202; 1 more | exacerbates, IMP PMID:26569409; IMP PMID:29136504; ISO PMID:29136504 | treatment, IMP PMID:29113912
- Arid1b: ISO from CTD PMID:22634756
- Arid2: ISO from ClinVar; ISO from CTD PMID:21822264; ISO PMID:28498550 | disease progression, ISO PMID:25701229; ISO PMID:32071245 | exacerbates, ISO PMID:27351279
- Arid3a: ISO from ClinVar; ISO from CTD PMID:35179300
- Arrb2: treatment, ISO PMID:33841550
- Asf1b (anti-silencing function 1B histone chaperone): ISO from CTD PMID:28284560
- Asl: ISO from ClinVar | disease progression, ISO PMID:30901224
- Asns: ISO PMID:10081
- Aspg: ISO from CTD PMID:28284560
- Asph: ISO from ClinVar PMID:25741868
- Aspm: ISO from ClinVar; ISO from CTD PMID:28284560 | disease progression, ISO PMID:18676753
- Ass1: ISO PMID:12359751 | disease progression, ISO PMID:30901224
- Atg101: disease progression, ISO PMID:35592424
- Atg7: ISO from ClinVar; ISO from CTD PMID:29191453
- Atm: ISO from ClinVar; ISO from CTD PMID:19919837 | exacerbates, ISO PMID:12866955
- Atp5pb: ISO from ClinVar; ISO PMID:18932288
- Atp5pd: ISO from CTD PMID:21472284
- Atp6v0a4: ISO from ClinVar PMID:17576681
- Atp6v1b2: ISO from ClinVar PMID:25741868
- Atrn: ISO from ClinVar PMID:25741868
- Aurka: ISO from ClinVar; ISO from CTD PMID:28284560
- Aurkb (aurora kinase B): ISO from ClinVar; ISO from CTD PMID:28284560
- Axin1: IMP PMID:22960659; ISO from OMIM; ISO PMID:10700176; 2 more | disease progression, ISO PMID:26968103; ISO PMID:31514071
- Axin2: ISO from ClinVar; ISO PMID:11809809
- Azgp1: ISO from ClinVar; ISO PMID:26902423 | disease progression, ISO PMID:22625427; ISO PMID:27993894
- Azin1: ISO from ClinVar | disease progression, ISO PMID:23291631
- Banf1 (BAF nuclear assembly factor 1): ISO PMID:29059470 | treatment, IMP PMID:29059470
- Bax (BCL2-associated X protein): treatment, ISO PMID:33841550
- Bbs2: ISO from ClinVar PMID:25741868
- Bcl2: IEP PMID:28100771 | treatment, ISO PMID:33841550
- Bcl2l1: IEP PMID:28100771; ISO from CTD PMID:10629087 | treatment, ISO PMID:33841550
- Bco2: ISO from ClinVar; ISO from CTD PMID:28284560
- Bcorl1: disease progression, ISO PMID:29679906
- Bhmt: disease progression, ISO PMID:30901224
- Bhmt2: severity, ISO PMID:30901224
- Bicra: ISO from ClinVar PMID:25741868
- Bid: ISO from CTD PMID:15289866
- Birc2: ISO from ClinVar PMID:25741868
- Birc3 (baculoviral IAP repeat-containing 3): ameliorates, ISO PMID:30368883; ISO PMID:33310033 | exacerbates, ISO PMID:22682366; ISO PMID:22820591 | treatment, ISO PMID:30210622
- Birc5: ISO from CTD PMID:16086872 | disease progression, ISO PMID:31964418
- Birc7: exacerbates, ISO PMID:31964418
- Blzf1: disease progression, ISO PMID:26342799
- Bmi1: treatment, ISO PMID:26919246
- Bmper: ISO from ClinVar; ISO from CTD PMID:28284560
- Braf: ISO from ClinVar; ISO from CTD PMID:27222248
- Bsg: ISO from CTD PMID:36574092
- Btg2: ISO from CTD PMID:18393292
- Bub1: ISO from CTD PMID:28284560
- Bub1b: ISO from CTD PMID:28284560
- C2cd3: ISO from ClinVar PMID:25741868
- C3: ISO PMID:23245919; ISO from ClinVar PMID:25741868
- C6: ISO from ClinVar PMID:16199547
- C8a: ISO from ClinVar PMID:16199547
- C9: ISO from ClinVar; ISO from CTD PMID:19363144
- Ca12 (carbonic anhydrase 12): ISO PMID:29900055 | ameliorates, IMP PMID:35362480 | disease progression, ISO PMID:31934040; ISO PMID:35362480
- Ca2: ISO from ClinVar; ISO from CTD PMID:21472284
- Ca9: ISO PMID:29900055
- Cab39: ISO PMID:28605041 | disease progression, ISO PMID:28605041
- Cacna1h: ISO from ClinVar PMID:25741868
- Cacna1s (calcium channel, voltage-dependent, L type, alpha 1S subunit): ISO from ClinVar PMID:25741868
- Cad: ISO PMID:2888462; ISO PMID:2914957; ISO PMID:7053379
- Cadm1: ISO PMID:17428255
- Cadm2: ISO from ClinVar | disease progression, ISO PMID:24240726
- Calml3: severity, ISO PMID:29445139
- Calr: ISO PMID:12096119 | exacerbates, ISO PMID:27055635 | treatment, ISO PMID:24997628
- Camk2n1: ISO PMID:23651211
- Cap2: ISO from ClinVar; ISO from CTD PMID:28284560
- Capn3: ISO PMID:10806331; ISO from ClinVar PMID:25741868
- Capn5: ISO from ClinVar PMID:25741868
- Card11: ISO from ClinVar PMID:25741868
- Card14: ISO from ClinVar PMID:25741868
- Carm1: ISO PMID:23912631
- Casp3: treatment, ISO PMID:29133031; ISO PMID:33841550
- Casp8: ISO from CTD; ISO from OMIM; ISO from ClinVar PMID:25741868 | severity, ISO PMID:28643196 | treatment, ISO PMID:29133031
- Casp9 (caspase 9): ISO from ClinVar | treatment, ISO PMID:29133031
- Cast (calpastatin): ISO from ClinVar PMID:28492532
- Cat: ISO from CTD PMID:33010264 | disease progression, ISO PMID:21907168
- Cbfb: ISO PMID:17094378
- Cbl: disease progression, ISO PMID:26474280
- Cblif: ISO from ClinVar PMID:25741868
- Cbr1: ISO from CTD PMID:21056497
- Cbx2: disease progression, ISO PMID:35693827
- Cbx4: ISO PMID:24838576 | disease progression, ISO PMID:23943028
- Cbx7: ISO PMID:22041561
- Cc2d2a: ISO from ClinVar PMID:28492532
- Ccbe1: ISO from CTD PMID:28284560
- Ccdc50: ISO from ClinVar PMID:24033266
- Ccdc88c: ISO from ClinVar PMID:18414213
- Ccl1: IEP PMID:26569409
- Ccl12: IEP PMID:26569409
- Ccl2: ISO PMID:27980102 | treatment, IMP PMID:27980102; ISO PMID:12679798; ISO PMID:22402625
- Ccl3: ISO from CTD PMID:16284949
- Ccl5: susceptibility, ISO PMID:21610221; ISO PMID:22374185 | treatment, IMP PMID:28011329
- Ccl9: IEP PMID:26569409
- Ccm2 (cerebral cavernous malformation 2): ISO from ClinVar PMID:25741868
- Ccn1: ISO from CTD PMID:17699798
- Ccna1: ISO from CTD PMID:12029619
- Ccnb1: ISO from CTD PMID:28284560
- Ccnb2: ISO from ClinVar; ISO from CTD PMID:28284560
- Ccnd1: IEP PMID:28100771; ISO from CTD PMID:12029619 | susceptibility, ISO PMID:25851350
- Ccnd2: ISO PMID:31059558 | disease progression, ISO PMID:33320844 | severity, ISO PMID:33320844 | susceptibility, ISO PMID:22004425
- Ccne1: IMP PMID:29551768; ISO from CTD PMID:12029619; ISO PMID:17196522 | ameliorates, IEP PMID:28100771
- Ccnf: ISO from ClinVar PMID:25741868; ISO from CTD PMID:28284560
- Ccng1: IMP PMID:27982046; ISO PMID:23804702; ISO PMID:25431954 | disease progression, ISO PMID:23804702 | severity, ISO PMID:19584283; ISO PMID:22835824 | treatment, ISO PMID:24034575; ISO PMID:26345095; ISO PMID:33543294
- Ccng2 (cyclin G2): IMP PMID:27982046
- Ccr1 (C-C motif chemokine receptor 1): ISO from CTD PMID:16284949
- Cd163: ISO from CTD PMID:28284560
- Cd209b: ISO from CTD PMID:28284560
- Cd274: ISO from CTD PMID:22396772 | disease progression, ISO PMID:21912640; ISO PMID:30267213
- Cd276: ISO from ClinVar; ISO from CTD PMID:16217749
- Cd2ap: ISO from ClinVar PMID:25741868
- Cd34: ISO from ClinVar; ISO from CTD PMID:28284560
- Cd36: ISO from ClinVar PMID:25741868
- Cd40lg: IMP PMID:19016771
- Cd5l: ISO from CTD PMID:28284560
- Cd68: severity, ISO PMID:28656201
- Cdc14a: ISO from ClinVar PMID:24033266
- Cdc20: ISO from ClinVar; ISO from CTD PMID:28284560
- Cdc25c: ISO from ClinVar; ISO from CTD PMID:28284560
- Cdc45: ISO from ClinVar; ISO from CTD PMID:28284560
- Cdc6: ISO from CTD PMID:28284560
- Cdca2: ISO from ClinVar; ISO from CTD PMID:28284560
- Cdca3: ISO from CTD PMID:28284560
- Cdca5: ISO from CTD PMID:28284560
- Cdca8: ISO from ClinVar; ISO from CTD PMID:28284560 | disease progression, ISO PMID:35693827
- Cdh1: ISO from ClinVar; ISO PMID:17295234; ISO PMID:30697077 | severity, IMP PMID:24840851; ISO PMID:18837082; ISO PMID:30697077
- Cdh13: ISO from ClinVar; ISO from CTD PMID:18425332
- Cdk1: ISO from ClinVar; ISO PMID:19136513; ISO from CTD PMID:28284560
- Cdk12: ISO from ClinVar | exacerbates, ISO PMID:31519701
- Cdk13: ISO from ClinVar | onset, ISO PMID:22912832
- Cdk14: ISO from ClinVar; ISO from CTD PMID:22922871
- Cdk4: ISO from ClinVar; ISO from CTD PMID:26189965 | treatment, ISO PMID:33841550
- Cdkn1b: ISO from ClinVar; ISO from CTD PMID:20698225
- Cdkn1c: severity, ISO PMID:26606000
- Cdkn2a (cyclin dependent kinase inhibitor 2A): ISO PMID:11301474; ISO PMID:12359353; ISO PMID:16317707; 1 more | severity, ISO PMID:16317707
- Cdkn2b (cyclin dependent kinase inhibitor 2B): ISO from CTD PMID:33010264
- Cdkn2c: ISO from ClinVar; ISO from CTD PMID:28284560
- Cdkn3: ISO PMID:23292002; ISO from CTD PMID:28284560 | severity, ISO PMID:22390936; ISO PMID:27314282 | treatment, ISO PMID:23292002
- Cdt1: ISO from CTD PMID:28284560
- Cebpa (CCAAT/enhancer binding protein alpha): ISO from CTD PMID:16288022
- Cebpb: ISO from CTD PMID:14563831; ISO PMID:30659195
- Cebpd (CCAAT/enhancer binding protein delta): ISO from CTD PMID:14563831
- Celsr3: ISO from CTD PMID:28284560
- Cenpa: ISO from ClinVar; ISO PMID:21956590; ISO from CTD PMID:28284560
- Cenpe: ISO from ClinVar; ISO from CTD PMID:28284560
- Cenpf: ISO from ClinVar; ISO from CTD PMID:28284560
- Cenpm: ISO from CTD PMID:28284560
- Cenpu: ISO from CTD PMID:28284560
- Cenpw: ISO from CTD PMID:28284560
- Cep131: ISO from CTD PMID:28284560
- Cep164: ISO from ClinVar PMID:25741868 | susceptibility, ISO PMID:22004425
- Cep290: ISO from ClinVar PMID:25741868
- Cep55 (centrosomal protein 55): ISO from CTD PMID:28284560
- Cep63: ISO from ClinVar PMID:18414213
- Cep83: ISO from ClinVar PMID:25741868
- Cep89: ISO from ClinVar PMID:17576681
- Ces1d: ISO from ClinVar; ISO PMID:19658107; ISO PMID:24259486 | disease progression, ISO PMID:30901224
- Cfp: ISO from CTD PMID:28284560
- Chaf1b: ISO from CTD PMID:28284560
- Chd1l: ISO from ClinVar PMID:28492532
- Chd4: ISO PMID:28486105 | exacerbates, ISO PMID:26095183
- Chd5: ISO PMID:26517514
- Cib1: ISO from ClinVar PMID:25741868
- Ckap2l: ISO from CTD PMID:28284560
- Ckap4: disease progression, ISO PMID:30901224
- Clcn2: ISO from ClinVar PMID:25741868
- Cldn1: IEP PMID:24696415 | severity, IEP PMID:17270214; IEP PMID:24815833
- Clec1b: ISO from CTD PMID:28284560
- Clec4g: ISO from CTD PMID:28284560
- Clptm1l: ISO from ClinVar | disease progression, ISO PMID:29042796 | susceptibility, ISO PMID:25339005
- Cltrn: ISO from CTD PMID:28284560
- Cndp1: ISO from CTD PMID:28284560
- Cntnap1: ISO from ClinVar PMID:25741868
- Cntnap4: ISO from ClinVar; ISO from CTD PMID:28284560
- Cog2: ISO from ClinVar PMID:25741868
- Cog4: ISO from ClinVar PMID:16199547
- Col11a2: ISO from ClinVar PMID:25741868
- Col13a1: ISO from ClinVar PMID:28492532
- Col15a1: ISO from ClinVar; ISO from CTD PMID:28284560
- Col18a1: ISO from ClinVar | severity, ISO PMID:15739185
- Col1a2: ISO from ClinVar PMID:25741868
- Col3a1 (collagen, type III, alpha 1): ISO from ClinVar PMID:22001912
- Col4a1: ISO from ClinVar PMID:22522439
- Col4a2: ISO from ClinVar PMID:22209247
- Col4a5: ISO from ClinVar PMID:24033266
- Col5a2: ISO from ClinVar PMID:28492532
- Col6a2: ISO from ClinVar PMID:12840783
- Col7a1: ISO from ClinVar PMID:25741868
- Colec10: ISO from CTD PMID:28284560
- Comt: ISO from CTD PMID:15341023
- Copb2: ISO from ClinVar PMID:28492532
- Cops5: ISO from ClinVar; ISO from CTD PMID:20698225 | severity, ISO PMID:26606000
- Cox7b2: ISO from CTD PMID:28284560
- Cp: ISO from ClinVar; ISO from CTD PMID:19229483
- Cpeb3: ISO from CTD PMID:28284560
- Cplane1: ISO from ClinVar PMID:25741868
- Cps1: ISO from ClinVar PMID:16199547 | disease progression, ISO PMID:30901224
- Cpt2: ISO from ClinVar PMID:10090476
- Crebbp: ISO from ClinVar; ISO from ClinVar PMID:21390126
- Crhbp: ISO from CTD PMID:28284560
- Crp: ISO from CTD PMID:19363144
- Crtap: ISO from ClinVar PMID:16199547
- Csf1r: ISO PMID:14969845; ISO PMID:32760707 | exacerbates, ISO PMID:11412385 | severity, ISO PMID:32724427
- Csf2 (colony stimulating factor 2 (granulocyte-macrophage)): treatment, IMP PMID:12731087
- Csk: ISO PMID:9918913
- Csmd1: ISO from ClinVar; ISO from CTD PMID:28284560
- Cspg4: ISO from ClinVar; ISO from CTD PMID:28284560
- Csrnp1: ISO from CTD PMID:28284560
- Ctla4: ISO PMID:28648905 | susceptibility, ISO PMID:23432218
- Ctnna1: ISO from ClinVar PMID:28492532
- Ctnnb1: ISO from OMIM; ISO from ClinVar PMID:10027390; ISO from ClinVar PMID:10435629; 4 more | exacerbates, ISO PMID:27276713 | severity, ISO PMID:19101982 | susceptibility, ISO PMID:26968103; ISO PMID:28328801
- Ctsb: ISO from ClinVar; ISO PMID:15641152
- Ctsd: ISO from CTD PMID:21472284
- Ctsl: ISO PMID:15641152
- Cubn: ISO from ClinVar PMID:25741868
- Cul3: ISO from ClinVar PMID:25741868
- Cux1: ISO from ClinVar; ISO PMID:30561038
- Cxcl10: disease progression, ISO PMID:28592115 | treatment, IDA PMID:28638480; ISO PMID:27245433
- Cxcl11: IEP PMID:26569409
- Cxcl12: ISO from CTD PMID:19363144
- Cxcl14: ISO from CTD PMID:28284560
- Cxcl15: ISO from CTD PMID:12432545; ISO PMID:30523154 | disease progression, ISO PMID:26078356 | susceptibility, ISO PMID:24381110
- Cxcr4 (C-X-C motif chemokine receptor 4): severity, ISO PMID:30034941 | treatment, ISO PMID:33574707
- Cyld: ISO from CTD PMID:21109933
- Cyp17a1: ISO from CTD PMID:15341023
- Cyp1a1: ISO from CTD PMID:15341023
- Cyp1a2: ISO from ClinVar; ISO from CTD PMID:28284560
- Cyp26b1: disease progression, ISO PMID:35693827
- Cyp2b10: ISO from ClinVar; ISO from CTD PMID:28284560
- Cyp2c29: ISO from ClinVar; ISO from CTD PMID:28284560
- Cyp2c38: ISO from ClinVar | susceptibility, ISO PMID:11021356
- Cyp2e1: ISO from CTD PMID:15162526; ISO PMID:20364586; ISO PMID:29765251
- Cyp39a1: ISO from CTD PMID:28284560
- Dab2ip: ISO PMID:31176165 | severity, ISO PMID:22168621
- Dbh: ISO from CTD PMID:28284560
- Dbt: ISO from ClinVar PMID:25741868
- Dcn: ISO from CTD PMID:28284560
- Ddc (dopa decarboxylase): ISO from ClinVar PMID:25741868
- Ddr1 (discoidin domain receptor family, member 1): IMP PMID:33173221 | severity, ISO PMID:33173221
- Ddr2: ISO from ClinVar | disease progression, ISO PMID:26362312 | treatment, ISO PMID:33969575
- Ddx3x: exacerbates, IMP PMID:30297359 | sexual dimorphism, ISO PMID:16301996
- Depdc1a: ISO from CTD PMID:28284560
- Depdc1b: ISO from ClinVar; ISO from CTD PMID:28284560
- Depdc5 (DEP domain containing 5): ISO from CTD PMID:21725309; ISO from ClinVar PMID:25741868
- Dgke: ISO from ClinVar PMID:25741868
- Dhfr: ISO from ClinVar; ISO from ClinVar PMID:28492532
- Diaph1: ISO from ClinVar PMID:28492532
- Dicer1: ISO from ClinVar | susceptibility, ISO PMID:23868705
- Dipk2b (divergent protein kinase domain 2B): ISO from CTD PMID:28284560
- Dld: ISO from ClinVar PMID:25741868
- Dlgap5: ISO from CTD PMID:28284560
- Dlk1: IEP PMID:26569409
- Dmgdh: ISO from ClinVar PMID:25741868 | disease progression, ISO PMID:30901224
- Dmxl2: ISO from ClinVar PMID:25741868
- Dnah11: ISO from ClinVar; ISO from ClinVar PMID:24033266
- Dnah5: ISO from ClinVar PMID:24033266
- Dnajc13: ISO from ClinVar PMID:25393719
- Dnajc6: ISO from CTD PMID:28284560
- Dnase1l3: ISO from CTD PMID:28284560
- Dnmt1: ISO from ClinVar PMID:28492532
- Dnmt3a: ISO PMID:15885882
- Dnmt3b: ISO from ClinVar; ISO PMID:15885882
- Dock2: ISO from ClinVar PMID:25741868
- Dock8: ISO from ClinVar PMID:24033266
- Dpyd (dihydropyrimidine dehydrogenase): ISO from CTD PMID:18019677
- Dscaml1 (DS cell adhesion molecule like 1): ISO from ClinVar PMID:25741868
- Dse: ISO from ClinVar PMID:25741868
- Dsn1: disease progression, ISO PMID:30136646
- Dtl: ISO from CTD PMID:28284560
- Dtnbp1: ISO from ClinVar PMID:25741868
- Dync2i2: ISO from ClinVar PMID:17576681
- Dynlrb1: ISO PMID:11750132
- Dynlrb2: ISO PMID:11750132
- Dysf: ISO from ClinVar PMID:17698709
- E2f1: ISO from CTD PMID:12029619
- E2f8: ISO from CTD PMID:28284560
- Eaf2 (ELL associated factor 2): ISO from CTD PMID:20564326
- Ecm1: ISO from ClinVar; ISO from CTD PMID:28284560
- Ect2: ISO from ClinVar; ISO from CTD PMID:28284560
- Edn3: ISO from ClinVar PMID:24033266
- Ednrb: ISO from ClinVar PMID:28492532
- Eef2: exacerbates, ISO PMID:28060762
- Efemp1: disease progression, ISO PMID:23936443
- Efhc1: ISO from ClinVar PMID:25741868
- Eftud2: ISO from ClinVar | ameliorates, ISO PMID:34282556 | severity, ISO PMID:34282556
- Egf: ISO from ClinVar; ISO from CTD PMID:9029167 | susceptibility, ISO PMID:18167406; ISO PMID:23790025
- Egfr: ISO from ClinVar; ISO from CTD PMID:9029167 | disease progression, ISO PMID:11355950
- Egr1: ISO from CTD PMID:28284560
- Egr2: ISO from CTD PMID:28284560
- Ehd3: ISO from CTD PMID:28284560
- Ehhadh: ISO from ClinVar PMID:25741868
- Eif3h: ISO from ClinVar; ISO from CTD PMID:14578863
- Elmod3: ISO from ClinVar PMID:25741868
- Enah: ISO from ClinVar | disease progression, ISO PMID:35030977
- Eng: ISO from ClinVar; ISO PMID:20368095
- Eno1: ISO from ClinVar; ISO from CTD PMID:21472284
- Eogt: ISO from ClinVar PMID:25741868
- Ep300: ISO PMID:17083329
- Epas1: ISO from ClinVar PMID:22992668; ISO from CTD PMID:26735578
- Epcam: severity, ISO PMID:24616575
- Ephb1: IEP PMID:28100771
- Ephx1: ISO from CTD PMID:7892276
- Epo (erythropoietin): disease progression, ISO PMID:35693827
- Eps8l3: ISO from CTD PMID:28284560
- Erbb3: ISO from ClinVar | disease progression, ISO PMID:11355950
- Erbb4: ISO from ClinVar; ISO PMID:22294845
- Ercc1: ISO PMID:15922480
- Ercc2: ISO from ClinVar | disease progression, ISO PMID:28927037 | susceptibility, ISO PMID:19919686; ISO PMID:25531380; ISO PMID:28598207
- Ereg: ISO from CTD PMID:35776891
- Ern1 (endoplasmic reticulum to nucleus signalling 1): ISO from ClinVar; ISO PMID:20165882
- Erp29: ISO from CTD PMID:21472284
- Esm1: ISO from CTD PMID:28284560
- Espl1: ISO from ClinVar PMID:25741868
- Esr1: ISO from CTD PMID:19363144
- Etfa: ISO from CTD PMID:21472284
- Exo1: ISO from ClinVar; ISO from CTD PMID:28284560
- Ezh2: ISO from ClinVar; ISO PMID:24211739; ISO PMID:25226601; 2 more | susceptibility, ISO PMID:24040354
- F2: ISO from ClinVar; ISO from CTD PMID:2821104 | severity, ISO PMID:7620113
- F8: ISO from ClinVar PMID:25741868
- Fabp5: ISO from ClinVar; ISO from CTD PMID:21472284
- Fah: ISO from ClinVar PMID:11476670
- Fam180a: ISO from CTD PMID:28284560
- Fam98c: ISO from ClinVar PMID:28492532
- Fanca: ISO from ClinVar PMID:15643609
- Fancd2: ISO from CTD PMID:28284560
- Fancg: ISO from ClinVar PMID:28492532
- Fanci: ISO from ClinVar; ISO from CTD PMID:28284560
- Fas: ISO PMID:11274632; ISO PMID:29634416 | treatment, IMP PMID:30737368
- Fasl: ISO PMID:11274632
- Fasn: ISO from ClinVar; ISO from CTD PMID:14563831
- Fat1: ISO from ClinVar PMID:25741868 | disease progression, ISO PMID:24590895
- Fat2: ISO from ClinVar PMID:28492532
- Fate1: ISO from CTD PMID:15580283
- Fbln1: ISO from ClinVar PMID:25741868
- Fbp1: ISO from CTD PMID:22039417
- Fbxl18: ISO from CTD PMID:28284560
- Fbxo11: ISO from ClinVar | exacerbates, ISO PMID:29518611
- Fcna: ISO from ClinVar; ISO from CTD PMID:28284560
- Fdft1: ISO from CTD PMID:21147110
- Fdps: ISO from ClinVar PMID:25741868
- Fes: exacerbates, ISO PMID:31038805
- Fgf15: ISO from CTD PMID:25822088
- Fgf3: ISO from CTD PMID:25822088
- Fgf4: ISO from CTD PMID:25822088
- Fgfr1: ISO from ClinVar; ISO PMID:16452204; ISO PMID:20155451; 1 more | treatment, ISO PMID:21573021
- Fgfr2: severity, ISO PMID:30952770
- Fgfr4: treatment, ISO PMID:32677805
- Fig4: ISO from ClinVar PMID:28492532
- Flnb: ISO from ClinVar PMID:25741868
- Flt3: ameliorates, ISO PMID:27511526
- Flt4: ISO from ClinVar PMID:25741868
- Flvcr1: ISO from ClinVar; ISO from CTD PMID:28284560
- Fn1: ISO from ClinVar PMID:25741868
- Fos: ISO from CTD PMID:28284560
- Fosb: ISO from CTD PMID:28284560
- Fosl2: ISO from ClinVar; ISO PMID:30086463
- Foxa1: disease progression, ISO PMID:25965836 | sexual dimorphism, ISO PMID:29208003 | susceptibility, ISO PMID:31400761
- Foxm1: IAGP from MouseDO; ISO from CTD PMID:15082532
- Foxo1 (forkhead box O1): ISO from ClinVar; ISO PMID:28972178
- Foxp1: ISO from ClinVar | treatment, ISO PMID:25156538
- Foxp3: ISO PMID:21086571
- Fras1 (Fraser extracellular matrix complex subunit 1): ISO from ClinVar PMID:25741868
- Fst: ISO from CTD PMID:12203361

Disease: hepatocellular carcinoma
A liver carcinoma that has material basis in undifferentiated hepatocytes and located in the liver.
Identifier: DOID:684
Synonyms: adult liver cancer; adult liver cancers; HCC; hepatocellular cancer; hepatocellular cancers; hepatocellular carcinomas
Parent terms: is a adenocarcinoma; is a liver carcinoma
Child terms with annotated genes: childhood hepatocellular carcinoma (1); Ruijs-Aalfs syndrome (1); fibrolamellar carcinoma (4); hepatocellular clear cell carcinoma (5); aflatoxins-related hepatocellular carcinoma (2); Hepatoblastoma Caused By Somatic Mutation (2)
